# actin filament polymerization

Organism: Saccharomyces cerevisiae S288C
Source: Gene Ontology annotations
Aspect: biological process
Evidence codes: IBA biological aspect of ancestor; IEA electronic annotation; IMP mutant phenotype

Assembly of actin filaments by the addition of actin monomers to a filament.

Genes annotated directly (3):
- ARC19 (Arc19p): involved in, IEA
- ARC35 (Arc35p): involved in, IEA; IBA
- LAS17 (actin-binding protein LAS17): involved in, IMP PMID:27637067

Identifier: GO:0030041
Synonyms: actin polymerization
Parent terms: is a actin polymerization or depolymerization; is a protein polymerization
